Phenotype: Hyperamylasemia
Species: Homo sapiens
Database: Human Phenotype Ontology gene annotations
Description: The concentration of amylase in the blood circulation is above the upper limit of normal.
Identifier: HP:0410288
Synonyms: Increased circulating amylase level
Parent terms: is a Abnormal circulating amylase concentration

Genes with this phenotype in their diseases (4):
- NEK8 (NIMA related kinase 8): Renal-hepatic-pancreatic dysplasia (ORPHA:294415, occasional)
- NFS1 (NFS1 cysteine desulfurase): combined oxidative phosphorylation deficiency 52 (OMIM:619386, 1/5)
- NPHP3 (nephrocystin 3): Renal-hepatic-pancreatic dysplasia (ORPHA:294415, occasional)
- SLC4A4 (solute carrier family 4 member 4): autosomal recessive proximal renal tubular acidosis (OMIM:604278, 2/2)
